Plagl1 (pleiomorphic adenoma gene-like 1)
Mus musculus, DoRothEA, low-confidence levels D and E

Confidence scale: A (highest, curated) to E (lowest, predicted from motifs or co-expression)

Confidence E, negative mode of regulation (1):
Sdhb

Confidence E, positive mode of regulation (454):
Phldb1, Dock1, Robo1, Col4a3, Phtf2, Tnfaip2, Leng8, Ehd2, Kcnj5, Septin5, Slc2a10, Plekhh2, Efemp2, Ypel4, Pdap1, H2-DMb2, Crmp1, Tbc1d32, Gxylt2, Dpt, Hdc, H2-DMa, Rbpj, Dmwd, Sun1,
Ttll3, Gatad1, Ppm1g, Ccdc180, Rasal2, Ccnd2, Abi3bp, Prrg3, Tnxb, Sfxn3, Ampd2, C1qtnf7, Nrep, Creb5, Clcn5, Fstl1, Peak1, Fxyd6, Stmn3, Ccng2, Arhgap33, Ccdc39, Add3, Vim, Arap1,
Efhc1, Galnt16, Loxl3, Capn6, Ttc39b, Olfml1, Lrig3, Myo19, Baz2b, Capn3, Fmnl2, Amt, Gpx8, Col5a1, Hgsnat, Morc4, Ints6l, Kctd19, Gpr173, Arhgef28, Fndc3a, Magel2, Zfp518a, Arglu1, Ca5b,
Man1b1, Pcnx2, Aff3, Pear1, Adamtsl1, Nicn1, Uqcrfs1, Pitpnm2, Col6a1, Spata6, Cdh8, Crispld1, Fmo1, Itga11, Bst1, Notch2, Pparg, Zdhhc11, Igsf3, Med12, Tmem144, Abcd4, Srsf5, Sdc3, Fgf14,
Nlrp1a, Naxe, Slitrk6, Mmp16, Ppfia4, Nrk, Ankrd6, Bphl, P3h3, Stambpl1, Lfng, Zc3h12b, Tmem65, Dtx4, Psmc5, Armcx1, Tnfrsf14, Pak3, Ninl, Lpcat4, Cxcl14, Gpnmb, Marcks, Uts2b, Cdon,
Cacnb4, Cd46, Msrb1, Igdcc4, Galnt12, Dennd2c, Cxcl12, Gabbr1, Sestd1, Heph, Slc22a17, Tanc1, Sox6, P2rx7, Ackr4, Capstert, Katnbl1, Vwa5a, Fgf7, Fkbp9, Spata18, Rufy3, Tnrc6a, Col9a2, Traf5,
Mtmr11, Spon2, Fkbp10, Tbc1d2b, Smarca1, Pik3r6, Naalad2, Ptch2, Nlrc5, Fat3, Nlrp1b, Zc3hav1l, Specc1, Aebp1, Col6a2, Exoc3l4, Atp8b4, Efemp1, Esr1, Cd47, Ltbp2, Gpsm1, Samd9l, Rnaset2b, Tshz2,
Arhgef25, Glipr2, Tet2, Ids, Lrrk1, Cdrt4, Zfp704, Reck, Adat2, Dapp1, Tro, Afap1l2, Hps4, Eef1akmt3, Bicd1, Mgp, Ednra, Cacna1d, Ogt, Fsip2, Mboat1, Frem1, Pced1b, Asap3, Epb41l2,
Mrc2, Auts2, Pcdhb20, Traf1, Mtcl2, Slc25a27, Tnfsf13b, Ltbp3, Mbtd1, Nav1, Rhobtb1, Tshz3, Cys1, Eeig2, 4933424G06Rik, Itpk1, Plekhg4, Mau2, Ccdc14, Rhoj, Arhgef2, Col1a1, Arl10, Fam111a, Scara3,
Lig1, Garre1, Myef2, Fgl2, Sgk2, Prmt2, Catsperg2, Plpp5, Flrt2, Pde5a, Rbm5, Cpxm2, Rtkn2, Lima1, Hmbs, Fchsd1, Chtf18, Cd109, Itgbl1, Myo15a, Jag1, Pcdhb18, Ecm2, Tenm4, Mfap4,
Cercam, Cdh11, Col4a4, Scai, Rimklb, Sgsm2, Ccnq, Pcmt1, Sting1, Fap, Rab34, Shtn1, Peli2, Cul7, Rgl1, Adgra2, Dnm1, Ttc17, Acsf2, Mast2, Plxdc1, Abcc6, Samd3, Abca8b, Nktr,
Gas6, Galnt5, Haao, Cyth1, Islr, Aspn, Cmtm3, AW551984, Atp6v0e, Col3a1, Nt5e, Klhl33, Dab2, Trank1, Jam2, Hmgn1, Agrn, Pcsk5, Cdk6, Nckap5, Cep126, Ptgfr, Ormdl2, Tbl1xr1, Manba,
Lum, Kcnh8, Slc29a1, Tbx19, Boc, Pofut2, Adam32, Nhlrc4, Arhgap32, Mcoln3, Hhat, Xaf1, Mov10, Azin2, Phf2, Arhgap17, Itga2b, Plxna3, Nhlrc3, Plekhg5, Col27a1, Catsperg1, Nipal2, Crocc2, Glt8d2,
Psd3, Tmem176a, Col5a2, Col1a2, Hpgds, Osbpl5, C1qtnf2, Sytl2, Rnaset2a, Trim75, BC028528, Cyp4x1, Prrt2, Zmynd15, Nod1, Ralgps1, Tcea3, Ddx47, Chd3, Ccdc80, Uba7, Mdk, Gstm7, Arhgap15, Mxra8,
Gpatch8, Osbpl7, Ccdc74a, Gria3, Pkd2, Inpp4a, Rbms2, Fas, Plekha5, Pi16, Agpat4, Ltbp4, Chodl, Ift27, Klrk1, Vstm4, Ncoa1, Il17rd, Lrrk2, Lrp1, AU040320, Haus7, Col16a1, Pld2, Kcnd2,
Ltap1, Cfap54, Plscr4, Sptan1, Lrrc4c, Smoc2, Hectd4, Klf8, N4bp2l1, Dennd11, Dock6, Nbl1, Rusc1, Robo2, Capn2, H2-DMb1, Mtmr1, Necap2, Frmd6, Fgf9, Phldb2, C1qtnf3, Ogfrl1, Matn2, Htra1,
Bmp4, Septin8, Pcyox1l, Plppr4, Dzip1l, Il10ra, Tub, Gprasp1, Lrrc17, Ccdc191, Ssc5d, Cd44, Enpp1, Phactr2, Adcy7, Fbn1, Nek3, Ralgds, Camk1d, Pla2r1, Mgll, Nrp1, Eda2r, Abr, Thbs3,
Ace, Als2cl, Fbxo17, Slc26a11, Rbfox2, Ccdc171, Adam23, Stat4, Lgals3, Pnma8b, Apba1, Timm23, Myh9, Wdr90, Lsp1, Clpp, Trpc1, Exoc1, Colec12, Ahnak, Fbxo24, Odf2l, Il34, Slit3, Myof,
Dock5, Kdg4, Prss53, Mnmip1
